# single-stranded DNA helicase activity

Organism: Canis lupus familiaris
Source: Gene Ontology annotations
Aspect: molecular function
Evidence codes: IBA biological aspect of ancestor; IEA electronic annotation

Catalysis of the reaction: ATP + H2O = ADP + phosphate, in the presence of single-stranded DNA; drives the unwinding of a DNA helix.

Genes annotated directly (4):
- CHTF18 (chromosome transmission fidelity factor 18): contributes to, IBA; IEA
- HELB (DNA helicase B): enables, IBA; IEA
- HELQ (helicase, POLQ like): enables, IBA
- WRNIP1 (WRN helicase interacting protein 1): enables, IBA; IEA

Genes annotated directly: contributes to, IEA (4):
- RFC3 (replication factor C subunit 3)
- RFC2 (replication factor C subunit 2)
- RFC4 (replication factor C subunit 4)
- RFC5 (replication factor C subunit 5)

Genes annotated directly: enables, IEA (8):
DNA2, MCM4, MCM5, MCM6, MCM8, MCMDC2, PIF1, POLQ

Genes annotated directly: contributes to, IBA | enables, IEA (4):
- MCM2 (minichromosome maintenance complex component 2)
- MCM3 (minichromosome maintenance complex component 3)
- MCM7 (minichromosome maintenance complex component 7)
- MCM9 (minichromosome maintenance 9 homologous recombination repair factor)

Further genes annotated to more specific terms (1):
DHX9

Identifier: GO:0017116
Synonyms: single-stranded DNA-dependent ATP-dependent DNA helicase activity; single-stranded DNA-dependent ATPase activity; ssDNA-dependent ATP-dependent DNA helicase activity; ssDNA-dependent ATPase activity
Parent terms: is a DNA helicase activity
Child terms with annotated genes: single-stranded 3'-5' DNA helicase activity (2)
